Organism: Homo sapiens
Source: ChEA3 tissue library, pancreas
Content: genes co-expressed with the factor in samples of this tissue

Co-expressed genes (300):
PTBP2, IPPK, KCNAB1, PPP4R4, RP11-34H11.6, RALGAPA1P1, UBE2D3, LRP2BP, RMP64, TEX38, VEZF1, ZNF396, VN1R82P, HDAC1P2, AKAP6, SLC35F4, RP13-1056D16.2, EFCAB7, BCLAF1, HNRNPA1L2, PSMD6, SRP72P2, LRRC9, RICTOR, CRY1,
ZNF639, PP2D1, EOGT, SAR1B, LRRC70, CYLD, MISO1, RP1-131F15.2, SLC10A5, DNAJC27, TAS2R18P, STXBP5L, RP11-342L8.2, ZNF799, ZNF442, CCDC181, ZNF507, CYB5D1, RNF180, MCM9, DNAH7, GNPDA2, FNDC9, NIM1K, THUMPD3,
RLF, RNF150, FBXO42, RAB11FIP2, GPATCH2L, ASB15, BRAF, SLC24A5, ELL2, MAP4K3, ZNF700, SPAG1, BLTP3B, MAPK8, AC092881.1, PPP2R1B, GCNT7, JMJD1C, ATMIN, CACNB2, SAMD8, CPEB4, DBR1, SPATA7, CPEB3,
ZNF570, LCA5L, PCDHA5, ZBTB21, RNF141, USP45, DYNLT3, IPMK, NCR3LG1, MOAP1, MCPH1, HSPD1P11, LZTFL1, RAB22A, ULK4, E2F6, IFT57, RP11-573M3.3, ZNF136, RPL12P20, RAB21, SFMBT1, SLC71A1, AC016582.2, RSBN1,
RORA, SMG1P4, HLF, MASP2, MYNN, DNAJB14, FAM167A, RBM11, GRIK2, USP50, CPLX4, IRAK1BP1, PCDH17, CCNT1, KLHL28, HSF2, NEBL, ATOSA, BP-21201H5.1, RGPD6, ABHD17B, TTC21B, NDUFB4P6, ZNF280B, ZNF655,
SPATA31G1, ZBTB43, NPM1P26, SEC24D, BBS4, RP11-852E15.1, PLEKHA1, MATCAP2, SAMD15, KLHL15, FBXO30, ZNF555, ZNF398, FBXO36, PER2, AC067945.3, ZNF483, FAM171B, RALGAPA1, AC107081.1, LATS1, BACH2, ZKSCAN2, CTD-2525I3.8, TSTD2,
MAGI2, ST7, PNPLA8, HAPSTR1, DENND4A, RP11-493G17.4, PDZD8, WDR20, DCAF10, NPM1P30, DNAJC19P5, PHYHIPL, FAM204A, CFAP43, CLGN, FEM1C, PRMT9, TOR1AIP1, TAS2R64P, ZNF441, NAA30, ZNF559, ZNF776, SAMTOR, PBOV1,
STX12, RELCH, CBLL1, RP11-24B13.2, ZNF410, FRS2, PCM1, TMEM106B, ELF2, DPPA2P2, EPC1, AC004893.10, ANKRD42, IL13RA2, CFAP144P1, OR52I2, RP11-382B18.5, ZFAND4, NR1D2, MAPK10, PABPC1P11, PRXL2C, MYO16, FBXO33, SNX25,
RP11-30B1.1, TSPYL2, PHB1P12, TOX, BRD7P4, SEMA3E, RP11-40C6.2, ASAH2, MYOT, OR7A5, TTLL8, FHIP2A, ZNF90P2, ZNF709, TAS2R30, BAG5, JHY, PCDHA1, CYP2R1, ZNF658, CNOT4, RAB18, ZIM2, DPY19L2P4, RP5-859I17.3,
TAF9B, SELE, UBE3D, GPHRA, ZBTB6, RP11-1113C11.2, IFT88, TMEM200A, LRRC37B, DCAF4L1, TMOD1, ANKS1B, TRAF3IP2, ZNF721, USP38, MAP3K2, SBDS, ATXN7, NUTM2HP, ZNF197, ZNF571, ZBTB10, RP11-744K17.8, KCTD9P4, CTDSPL2,
RP11-210H10__A.1, WFDC12, SEPTIN7P6, ZNF451, RP11-365D9.1, RP11-115C21.4, OSCP1, ZNF134, RP11-166O4.4, HIGD1AP12, RANBP6, RP11-360D2.2, GYG1, ZNF625, RBMXL1, HBP1, RNF32, RP11-638I2.10, DCAF16, HADHAP1, RIMS2, MTERF1, XPO4, ZXDA, SGMS2,
PSMD8P1, LRRN3, NPAS3, TIGD6, ZNF24, GPR75, TBK1, PON3, GALNT13, PCDHB14, RP11-20I6.1, RP11-537I16.2, VN1R17P, MIX23P3, KCND3, CTB-16J4.1, UBR3, LL22NC03-80A10.11, NLGN1, PDZK1P1, SLC9C2, PLET1, CTB-113I20.1, KLHL32, PHKA1P1

Transcription factor: ZNF433 (zinc finger protein 433)
